microRNA: rno-miR-449c-3p
Species: Rattus norvegicus
Database: miRDB v6.0
Method: targets predicted by MirTarget, scored from 50 to 100; a score above 80 is most likely real

Predicted targets, score 80 to 90 (65):
Adgrl2, Cdh11, Col11a1, Crbn, Cyp2c12, Defa5, Dhx32, Dock7, Dpm1, Dsn1, Eif4g2, Epha4, Etfbkmt, Gnal, Gprasp1, Hapstr1, Hnrnpa3, Hook1, Ipo7, Irak1, Kbtbd7, LOC681325, Lpl, Lpp, Map3k12,
Mepe, Mob1b, Mob3b, Nova1, Pex12, Pex2, Pink1, Ppp1cb, Proser1, Prpf18, Pwwp3b, Rab21, Rbm25, Rchy1, Rnmt, Rpusd3, Sart3, Sephs1, Sh3glb1, Sla2, Slc12a6, Slc30a1, Slc39a3, Slit2, Sox2,
Stam, Stk35, Tex26, Tfap2a, Tmbim1, Tmem123, Tmem128, Trappc14, Uri1, Usp29, Vip, Vps4b, Zbtb20, Zfp266, Zfp365

Predicted targets, score 90 to 100 (28):
- Amigo2 (adhesion molecule with Ig like domain 2)
- Arhgef39 (Rho guanine nucleotide exchange factor 39)
- Atp10a (ATPase phospholipid transporting 10A (putative))
- Bmpr2 (bone morphogenetic protein receptor type 2)
- Cebpb (CCAAT/enhancer binding protein beta)
- Chmp1b (charged multivesicular body protein 1B)
- Cspp1 (centrosome and spindle pole associated protein 1)
- Cul3 (cullin 3)
- Donson (DNA replication fork stabilization factor DONSON)
- Dtx3l (deltex E3 ubiquitin ligase 3L)
- Fzd1 (frizzled class receptor 1)
- Lrrc4 (leucine rich repeat containing 4)
- Majin (membrane anchored junction protein)
- Man1a1 (mannosidase, alpha, class 1A, member 1)
- Mex3b (mex-3 RNA binding family member B)
- Nedd4 (NEDD4 E3 ubiquitin protein ligase)
- Ostf1 (osteoclast stimulating factor 1)
- Pcgf3 (polycomb group ring finger 3)
- Rap2c (RAP2C, member of RAS oncogene family)
- Rbms1 (RNA binding motif, single stranded interacting protein 1)
- Rnf145 (ring finger protein 145)
- Scube1 (signal peptide, CUB domain and EGF like domain containing 1)
- Slc2a12 (solute carrier family 2 member 12)
- Slc7a6os (solute carrier family 7, member 6 opposite strand)
- Tor1aip2 (torsin 1A interacting protein 2)
- Traf3 (Tnf receptor-associated factor 3)
- Tsc22d3 (TSC22 domain family, member 3)
- Ubxn7 (UBX domain protein 7)
